Organism: Homo sapiens
Source: Gene Ontology annotations
Aspect: biological process
Evidence codes: IBA biological aspect of ancestor; IDA direct assay; IMP mutant phenotype; ISS sequence or structural similarity

Genes annotated directly (15):
- RPUSD3 (RNA pseudouridine synthase D3): involved in, IMP PMID:27667664
- RPUSD4 (RNA pseudouridine synthase D4): involved in, IMP PMID:27667664
- C1QBP (complement C1q binding protein): involved in, ISS
- RMND1 (required for meiotic nuclear division 1 homolog): involved in, IDA PMID:25604853; IBA
- MPV17L2 (MPV17 mitochondrial inner membrane protein like 2): involved in, IMP PMID:24948607
- DDX3X (DEAD-box helicase 3 X-linked): involved in, IMP PMID:28869602
- FASTKD3 (FASTK mitochondrial RNA regulator 3): involved in, IDA PMID:27789713
- UQCC2 (ubiquinol-cytochrome c reductase complex assembly factor 2): involved in, IDA PMID:24385928
- COA3 (cytochrome c oxidase assembly factor 3): involved in, IMP PMID:23260140
- SLC6A6 (solute carrier family 6 member 6): involved in, IDA PMID:41652173
- MIEF1 (mitochondrial elongation factor 1): involved in, IDA PMID:30215512
- TACO1 (translational activator of cytochrome c oxidase I): involved in, IDA (has input MT-CO1; has input MT-CO3) PMID:39036954; IBA
- NFAT5 (nuclear factor of activated T cells 5): involved in, IDA PMID:41652173
- METTL8 (methyltransferase 8, tRNA N3-cytidine): involved in, IDA PMID:34774131; IDA PMID:35017528
- TRUB2 (TruB pseudouridine synthase family member 2): involved in, IMP PMID:27667664; IBA

GO term: positive regulation of mitochondrial translation
Any process that activates or increases the frequency, rate or extent of the chemical reactions and pathways resulting in the formation of proteins by the translation of mRNA in a mitochondrion.
Identifier: GO:0070131
Synonyms: positive regulation of mitochondrial protein anabolism; positive regulation of mitochondrial protein biosynthesis; positive regulation of mitochondrial protein formation; positive regulation of mitochondrial protein synthesis
Parent terms: is a positive regulation of translation; is a regulation of mitochondrial translation
Regulates: positively regulates mitochondrial translation
